# Leucine biosynthesis

Organism: Mus musculus
Source: PANTHER Pathway, Enrichment Map gene sets
Note: members projected from human orthologs

Genes (2):
- Bcat2 (branched chain aminotransferase 2, mitochondrial)
- Bcat1 (branched chain aminotransferase 1, cytosolic)

Identifier: P02749
